Organism: Homo sapiens
Source: DGIdb

Targets (6):
- IDH1 (isocitrate dehydrogenase (NADP(+)) 1): DTC
- MPHOSPH8 (M-phase phosphoprotein 8): DTC
- KCNH2 (potassium voltage-gated channel subfamily H member 2): DTC
- ATXN2 (ataxin 2): DTC
- KDM4A (lysine demethylase 4A): DTC
- RAD52 (RAD52 DNA repair protein): DTC

Compound: METHIOTHEPIN MESYLATE
